platelet amyloid precursor protein pathway
Homo sapiens, Harmonizome dataset Biocarta Pathways

Link: http://cgap.nci.nih.gov/Pathways/BioCarta/h_plateletAppPathway
Set type: pathway
Association: protein-pathway associations from curated pathways
Measurement: association by literature curation

Genes (14):
- COL4A4 (collagen type IV alpha 4 chain)
- F9 (coagulation factor IX)
- COL4A2 (collagen type IV alpha 2 chain)
- COL4A3 (collagen type IV alpha 3 chain)
- F2 (coagulation factor II, thrombin)
- APP (amyloid beta precursor protein)
- PLG (plasminogen)
- SERPINE1 (serpin family E member 1)
- COL4A6 (collagen type IV alpha 6 chain)
- COL4A1 (collagen type IV alpha 1 chain)
- PLAU (plasminogen activator, urokinase)
- PLAT (plasminogen activator, tissue type)
- COL4A5 (collagen type IV alpha 5 chain)
- F11 (coagulation factor XI)
